GO term: phosphatidylcholine biosynthetic process
Species: Arabidopsis thaliana
Database: Gene Ontology annotations
Description: The chemical reactions and pathways resulting in the formation of phosphatidylcholines, any of a class of glycerophospholipids in which the phosphatidyl group is esterified to the hydroxyl group of choline.
Identifier: GO:0006656
Synonyms: phosphatidylcholine anabolism; phosphatidylcholine biosynthesis; phosphatidylcholine formation; phosphatidylcholine synthesis
Parent terms: is a phosphatidylcholine metabolic process; is a glycerophospholipid biosynthetic process
Child terms with annotated genes: CDP-choline pathway (2)
Aspect: biological process
Evidence codes: IBA biological aspect of ancestor; IDA direct assay; IEA electronic annotation; IMP mutant phenotype; TAS traceable author statement

Genes annotated directly (13):
- AAPT1 (aminoalcoholphosphotransferase 1): involved in, IEA
- AAPT2 (aminoalcoholphosphotransferase): involved in, IEA
- AT1G73600 (S-adenosyl-L-methionine-dependent methyltransferases superfamily protein): acts upstream of or within, IDA PMID:29777000 | involved in, IEA; IBA
- AT1G74320 (Protein kinase superfamily protein): involved in, IBA; IEA
- AT4G09760 (Protein kinase superfamily protein): involved in, IBA; IEA
- AT5G35460 (uncharacterized protein): involved in, IBA
- CCT1 (phosphorylcholine cytidylyltransferase): acts upstream of or within, IMP PMID:19667100 | involved in, IEA
- CCT2 (phosphorylcholine cytidylyltransferase2): acts upstream of or within, IMP PMID:19667100 | involved in, IEA
- CK1: involved in, IBA; IEA
- PLMT (phospholipid N-methyltransferase): involved in, IEA; IBA
- PMEAMT (S-adenosyl-L-methionine-dependent methyltransferases superfamily protein): acts upstream of or within, IDA PMID:20650897 | involved in, IEA; IBA
- SEC14 (Sec14p-like phosphatidylinositol transfer family protein): acts upstream of or within, TAS PMID:9874205
- XPL1 (S-adenosyl-L-methionine-dependent methyltransferases superfamily protein): involved in, IEA; IBA
